# ALX4 (ALX homeobox 4)

Organism: Homo sapiens
Source: ChEA3 tissue library, lymphatic
Content: genes co-expressed with the factor in samples of this tissue

Co-expressed genes (300):
ZPLD1, FBXO28, AC073476.1, DEFB132, RP11-1174L13.2, RP11-382D8.3, RP11-330M2.3, RPL7P17, RP11-1060J15.3, RP11-769N21.2, KRT8P23, RP4-800M22.2, SNRPCP4, RP11-568G11.5, RP11-269G24.7, MTND5P25, NDUFB4P3, FMO8P, RAD51AP1P1, CLEC4GP1, RP11-330L19.2, IGKV7-3, RP11-55K22.2, ATP5PBP1, RP11-365D9.1,
AL590762.10, DPRXP4, VN1R65P, ANKRD31, MARK2P9, RP11-611O2.2, RPL12P21, QRFP, AC069542.1, RPL21P136, RP11-101B14.1, RP11-349G13.1, RP11-17P16.2, RP3-425P12.4, RP11-101B14.4, CTB-179I1.2, COX6B1P5, RP11-326A13.3, FNDC7, OR4D10, DCLK3, RP11-568K15.2, RP11-317B17.4, AMD1P3, SLC10A2,
TRBV7-5, FGFBP3, MTCO3P44, COX6CP17, RP11-405L18.4, RP11-173A6.2, RP11-597M17.3, AC125238.2, FCF1P7, BNIP5, RPL13P4, RP11-820K3.4, CTD-2613O8.1, OR2D3, MTCO3P23, SMR3B, CTD-2218G20.1, GOLGA2P4, POLHP1, RP11-113K21.1, NEFM, MTND2P19, TUBB3P1, RP1-128O3.5, CR1L,
DIO1, RPL23AP55, RPL13P6, RPS15AP16, AP1B1P1, ANGPTL7, PCDHGB9P, RP11-162G10.1, C4orf17, CROCCP5, B3GNT4, RP11-292B8.2, RPS3AP12, C7orf25, AC008759.1, DYNLL1P2, RP11-662B19.1, TACR1, KCNJ9, RP11-10D7.5, LRRC72, CDCA4P1, IL1RN, GAPDHP59, PLET1,
CTD-2501B8.1, BCLAF1P1, RP11-136I13.2, RP3-366N23.4, ZMYND19P1, RPL35AP23, MTCO1P6, DDX11L8, BOLA2P2, MTCO1P4, OPN1LW, TRBV18, RPS27P16, RP11-330C7.4, RP4-744I24.4, RP11-677N16.1, AOC2, DPY19L2P5, RP11-506B6.7, TRAJ35, IGBP1P1, FAF2P1, RP11-541E12.1, RP11-231N9.1, HSD3BP4,
IGHV1OR16-3, AC007919.19, NPM1P26, CTD-2083E4.5, MTND5P33, MAGOH3P, NT5CP1, RP11-299J3.6, ZNF747, RP11-170N16.2, RP11-289A15.1, ANKRD30BP1, SPATA32, RSL24D1P11, OR7A5, PDLIM1P4, DSC1, HNRNPA1P35, YBX1P8, RPL23AP23, NT5C1B-RDH14, GJB7, C16orf95, IGHJ3, MTND4LP7,
ARB2BP, ELOCP19, IGHV5-78, DHRS13, IGKV3D-7, RPL5P30, YRDCP1, RIBC1, RBAK-RBAKDN, SOX8, RP11-587D21.1, RP11-479I16.2, HMGB1P20, TRAJ29, GLYATL1P2, RP11-18B3.2, DRC3, SLC25A6P3, AC074338.4, EREG, NUTM1, DNAJC19P5, RP11-744K17.8, AC079781.7, RPS20P4,
SSX6P, FAM9A, COQ10BP2, RP11-177N22.2, IGKV3OR2-268, RP11-320P11.1, CEACAMP3, ZNF17, HMGB1P44, FTLP6, AC005154.8, CREG1, REDIC1, DDX11L5, SNRPEP8, TRAJ2, AL022345.7, FRG2C, AC073072.1, RPL35P3, BANF1P1, TRAJ46, MMP19, GDF5-AS1, RP11-665C16.1,
ZNF775, HECW1, SGSM1, TEX26, TRAJ21, CLLU1, ALOX12B, EIF3EP2, DUXAP7, RP11-307O1.1, CH17-224D4.2, NT5DC3, PDZD9, MTND1P11, ZBTB43, ZNF433, KCTD9P4, TRAJ37, TRAJ32, FCF1P2, SLC22A2, MRPL53P1, TPM3P7, AC011933.2, OR5K2,
AC011530.4, AC008171.1, RP5-966M1.7, NT5CP2, RP11-467H10.1, IGKV3-20, RCVRN, RP11-430L17.1, SMIM17, RP11-271C24.3, DLX5, RPL23AP30, RP11-332O19.2, TRAV38-2DV8, AKAP11, CCL28, IGLV3-16, CNTN2, MPL, RPS16P5, TXNL4B, CELA2B, IGHV6-1, RP11-766H1.1, INSL5,
RP11-231P20.6, GS1-388B5.3, PPP1R26P1, WDCP, BTBD18, KCNRG, FPR3, RP13-15M17.1, C15orf62, RP11-1114A5.6, RP1-152L7.8, AC005086.1, OVCH1, AC097463.1, RP1-261D10.1, RNF138P1, RP11-576N17.3, EML5, KRTAP19-8, TMEM86A, GNRH2, IQCF3, FABP2, AC013444.1, SLC17A7,
TRBJ2-2, RP11-389O22.5, PROX2, PIWIL3, RP11-288K12.1, OVOL2, AC125238.3, IGKV6D-21, NEURL1, ACBD5, ZNF736P9Y, PTK6, DPY19L2P3, RP11-227G15.6, TNFSF15, RUSC2, ZNF398, HSD3BP1, AP000889.1, VPS26BP1, ITGB1BP2, CDR2L, CTB-23I7.1, RP13-198D9.4, GS1-259H13.7
